Organism: Homo sapiens
Source: Harmonizome dataset Pathway Commons Protein-Protein Interactions
Set type: interacting protein
Association: protein-protein associations from low-throughput or high-throughput protein-protein interaction data
Measurement: association by data aggregation

Genes (50):
DNM1, NCOR2, CALM1, ARRB2, ARRB1, IRF3, DPP4, IKBKB, PPP3CB, NOS3, JUN, FKBP1A, HDAC3, PRKCB, RBL2, GRK6, H3-3A, CHUK, NFATC3, EP300, H3-4, SPHK1, PRKCG, DPP8, MAPK1,
NFATC2, MAP2K3, RASGRP2, MBD2, CAMK2A, E2F4, PRKCD, POLR2A, PRKCA, RELA, CXCR3, E2F1, PTK2, NFKB1, VCAN, MAP2K6, MAPK3, MECP2, IGFBP7, ATF2, PTK2B, H4C6, CSNK1A1, CCR3, MBD1

Gene set: CXCL10
chemokine (C-X-C motif) ligand 10. This antimicrobial gene encodes a chemokine of the CXC subfamily and ligand for the receptor CXCR3. Binding of this protein to CXCR3 results in pleiotropic effects, including stimulation of monocytes, natural killer and T-cell migration, and modulation of adhesion molecule expression. [provided by RefSeq, Sep 2014] (NCBI Entrez Gene Database, 3627)
Link: http://www.ncbi.nlm.nih.gov/gene/3627
